Organism: Danio rerio
Source: FishEnrichr library GO Biological Process 2018
Set type: genes annotated to a Gene Ontology biological process

Genes (11):
- ache (acetylcholinesterase (Yt blood group))
- adcy5 (adenylate cyclase 5)
- adcyap1a (adenylate cyclase activating polypeptide 1a)
- adcyap1b (adenylate cyclase activating polypeptide 1b)
- entpd1 (ectonucleoside triphosphate diphosphohydrolase 1)
- entpd2a
- entpd2b (ectonucleoside triphosphate diphosphohydrolase 2b)
- fgfr1a (fibroblast growth factor receptor 1a)
- foxp2 (forkhead box P2)
- otx2b (orthodenticle homeobox 2b)
- pebp1 (phosphatidylethanolamine binding protein 1)

Gene list: response to alcohol (GO:0097305)
